Phenotype: normal septin ring morphology
Species: Schizosaccharomyces pombe
Database: PomBase single-locus phenotype annotations
Description: A physical cellular phenotype observed in the vegetative growth phase of the life cycle in which the size, shape, and structure of the septin ring is normal (i.e. indistinguishable from wild type).
Identifier: FYPO:0006324
Synonyms: normal medial cortex septin ring morphology; normal septin ring morphology during vegetative growth
Parent terms: is a normal subcellular component during vegetative growth

Genes whose perturbation gives this phenotype (4):
- gcn5 (SAGA complex histone acetyltransferase catalytic subunit Gcn5): gcn5delta (deletion, microscopy) PMID:25015293
- pxl1 (paxillin-like protein Pxl1): pxl1delta (deletion, microscopy) PMID:18272786
- spn2 (septin spn2): spn2delta (deletion, microscopy) PMID:25015293
- ubp8 (SAGA complex ubiquitin Ubp8): ubp8delta (deletion, microscopy) PMID:25015293
